Gene set: fatty acid biosynthetic process
Species: Homo sapiens
Database: Harmonizome dataset GO Biological Process Annotations 2025
Description: The chemical reactions and pathways resulting in the formation of a fatty acid, any of the aliphatic monocarboxylic acids that can be liberated by hydrolysis from naturally occurring fats and oils. Fatty acids are predominantly straight-chain acids of 4 to 24 carbon atoms, which may be saturated or unsaturated; branched fatty acids and hydroxy fatty acids also occur, and very long chain acids of over 30 carbons are found in waxes. (Gene Ontology, GO_0006633)
Link: http://amigo.geneontology.org/amigo/term/GO:0006633
Set type: biological process
Association: gene-biological process associations from curated gene annotations
Measurement: association by literature curation

Genes (71):
ABCD1 ABCD3 ABHD1 ABHD2 ABHD3 ACACA ACACB ACLY ACOT7 ACSBG1 ACSBG2 ACSF3 ACSM1 ACSM2A ACSM2B ACSM3 ACSM4 ACSM5 ACSM6 ALOX15 ALOX5 ASAH2 CBR4 CYP1A1 CYP1A2
CYP2C8 CYP2C9 CYP2E1 CYP3A4 DECR2 DEGS1 DOK7 ELOVL1 ELOVL2 ELOVL3 ELOVL4 ELOVL5 ELOVL6 ELOVL7 FASN GPX4 GSTM4 HACD1 HACD2 HACD3 HACD4 HSD17B8 HTD2 LIAS LIPC
LIPG LOC107987479 LPL LTC4S MCAT MLYCD MUSK NDUFAB1 OLAH OXSM PLA2G1B PNLIP PNLIPRP1 PNLIPRP2 PNLIPRP3 PTGS2 SCD SCD5 TECR TECRL XBP1
